PATENT DUCTUS ARTERIOSUS 1
Homo sapiens, DisGeNET, all sources

UMLS: C4282128
Class: Congenital Abnormality

Score 0.1 to 0.3 (1):
- KRAS (KRas proto-oncogene, GTPase)

Score below 0.1, mostly text-mined (228):
MUC1, SPP1, CD274, PDX1, ANXA2, GLI1, TP53, AGT, CDKN2A, CTNNB1, FOXM1, LGALS1, VEGFA, WT1, PDHX, TNFSF10, MSLN, AGTR1, BRAF, CDK4, COL6A3, CRP, CTLA4, ENO1, ERBB2,
HGF, FOXA1, SMAD4, MMP7, PIK3CA, PIK3CB, PIK3CD, PIK3CG, PTGS2, CCL2, SEL1L, SMARCA4, TNF, PARP1, AGER, BIRC3, ARG1, ARG2, BMAL1, ARR3, STS, ATM, AXL, BCL2, BRCA1,
BRCA2, CASP1, CASP3, CASR, RUNX3, CD40, CD44, CFTR, CHRNA4, CCR5, COL11A2, CRY1, CRY2, CSF2, CSK, CSNK1E, CXADR, CYP1B1, CYP19A1, DCC, DCK, NQO1, EIF4A1, EIF4A2, EIF4E,
EIF4G1, ELAVL1, EPHB2, ERBB3, F3, FAP, FASN, FOXC1, GAS6, GJA1, GLI2, GLS, GSK3A, GSK3B, HMGB1, HMOX1, FOXA2, TNC, ID1, IDH1, IL2, IL4, CXCR2, IL10, ITGA5,
ITGAM, ITGB4, KDR, KRT10, KRT19, LGALS3, LGALS9, LMO1, CYP4F3, MBL2, MT-CO2, MYC, CEACAM6, NUCLEOLIN, NEDD9, NEK2, NRDC, REG3A, PDCD1, PER1, PIM1, PTPA, PRKAR1A, MAPK1, MAP2K7,
QSOX1, PVT1, RAB2A, RAC1, RAF1, KDM5A, RET, CXCL5, STIL, SKI, SLC6A4, SMARCA1, SOX9, SPARC, SPG7, SSRP1, STAT1, STAT3, MAP3K7, HNF1A, ZEB1, TGM2, TPO, NR2C2, UQCRFS1,
VAV1, XRCC1, LEPQTL1, CXCR4, MIA, USP11, USP9X, ULK1, RECK, CYP4F2, TP63, DYNLL1, BECN1, RIPK1, TNFRSF10B, NRP1, KAT2B, PER2, SLC16A4, SLC16A3, DCLK1, MTA2, KLF4, SLIT2, LHX2,
ADIPOQ, RASAL2, CLOCK, DLEC1, NR1I3, CHAF1A, NAMPT, TRIM13, DLC1, RALBP1, UBE2C, NTNG1, ZHX2, PALLD, USP22, ICMT, TRIM29, PALD1, SGSM3, SETD2, TBK1, GAL, PLAC8, CHST15, MPC1,
SUFU, DLL4, TIPIN, FBXW7, SMOC1, NSD1, CLEC7A, TRPM8, CPEB4, ITCH, EGLN3, NLRP3, SEMA3D, PTF1A, SACK1H, MIRLET7C, MIR143, MIR155, MIR21, MIR135B, CXADRP1, MIR365A, C20orf181, CD24, TPTEP2-CSNK1E,
MTCO2P12, LOC110806262, H3P10
